Organism: Mus musculus
Source: MSigDB 2026.2.Mm, GO biological process

Members (5):
- Snai2 (snail family zinc finger 2)
- Prmt3 (protein arginine N-methyltransferase 3)
- Gfi1 (growth factor independent 1 transcription repressor)
- Snai1 (snail family zinc finger 1)
- Nfkb1 (nuclear factor of kappa light polypeptide gene enhancer in B cells 1, p105)

Gene list: GOBP_NEGATIVE_REGULATION_OF_VITAMIN_METABOLIC_PROCESS
negative regulation of vitamin metabolic process
Exact source: GO:0046137
